Organism: Homo sapiens
Source: GenCC gene-disease validity submissions

Genes (1):
- ACTN2 (actinin alpha 2): moderate (autosomal dominant, Ambry Genetics); limited (autosomal dominant, Labcorp Genetics (formerly Invitae)) PMID:14567970 PMID:20474083

Disease: dilated cardiomyopathy 1AA
Identifier: MONDO:0012808
